# arrhythmogenic right ventricular cardiomyopathy pathway

Organism: Homo sapiens
Source: Rat Genome Database Pathway Ontology annotations
Evidence codes: IEA electronic annotation

Arrhythmogenic right ventricular cardiomyopathy (ARVC) represents an inherited heart muscle condition leading to arrhythmia and heart failure that could results in death. Mutations in several genes and disruption of associated pathways have been implicated in the condition.

Genes annotated directly: IEA from KEGG (74):
CACNG6, ITGA2, ITGA2B, CACNB4, TCF7L2, ITGA1, ITGAV, SGCG, PKP2, CACNA1S, CTNNA3, RYR2, ITGB6, SGCD, CACNG8, CACNA2D2, DSP, ITGA3, DAG1, GJA1, CACNG7, ITGA11, ITGA8, LEF1, CACNB1,
ITGA9, ITGA10, ACTN1, SGCB, CTNNA1, CTNNB1, CACNG4, ACTN4, CACNG2, CACNB3, CACNA2D4, EMD, DSC2, DES, ITGA5, TCF7, DMD, ACTG1, CACNG1, ITGB4, DSG2, ITGA7, ITGB8, ITGB5, TCF7L1,
ATP2A2, SGCA, ITGA4, CACNA2D3, CTNNA2, SLC8A1, ACTN2, LAMA2, CACNA1F, JUP, ITGB7, ACTN3, CACNG5, ITGB1, ITGA6, ACTB, CACNA2D1, CACNB2, ITGB3, CACNG3, LMNA, CACNA1C, CACNA1D, CDH2

Identifier: PW:0001035
Synonyms: ARVC pathway
Parent terms: is a cardiomyopathy pathway
